hemidesmosome
Homo sapiens, Harmonizome dataset GeneRIF Biological Term Annotations

A cell-substrate junction that forms a point of contact between the basal surface of epithelial cells and the basal lamina. Morphologically resembles desmosomes; attached to intermediate filaments. (Gene Ontology, GO_0030056)

Set type: biological term
Association: gene-biological term associations from literature-supported statements describing functions of genes
Measurement: association by literature curation

Genes (8):
ACTN4, CADM1, CADM4, COL17A1, ERBB2, ERBB3, LAMA5, P2RY2
